microRNA set: GO0006241 ctp biosynthetic process
Species: Mus musculus
Database: miEAA, miRWalk GO mature

microRNAs (2):
- mmu-miR-124-3p
- mmu-miR-324-3p
